Organism: Rattus norvegicus
Source: MSigDB C2, Enrichment Map gene sets
Note: members projected from human orthologs

Genes (13):
- Csf1 (colony stimulating factor 1)
- Csf1r (colony stimulating factor 1 receptor)
- Ddx20 (DEAD-box helicase 20)
- E2f1 (E2F transcription factor 1)
- Ets1 (ETS proto-oncogene 1, transcription factor)
- Ets2 (ETS proto-oncogene 2, transcription factor)
- Etv3 (ETS variant transcription factor 3)
- Fos (Fos proto-oncogene, AP-1 transcription factor subunit)
- Hdac2 (histone deacetylase 2)
- Hras (HRas proto-oncogene, GTPase)
- Jun (Jun proto-oncogene, AP-1 transcription factor subunit)
- Ncor2 (nuclear receptor co-repressor 2)
- Rbl1 (RB transcriptional corepressor like 1)

Pathway: BIOCARTA_ETS_PATHWAY
